GO term: egg chorion assembly
Species: Drosophila melanogaster
Database: Gene Ontology annotations
Description: Construction of the chorion portion of the egg, which is a protective, noncellular membrane that surrounds the eggs of various animals including insects and fish.
Identifier: GO:0007306
Parent terms: is a developmental process involved in reproduction; is a cellular component assembly involved in morphogenesis; is a cellular process involved in reproduction in multicellular organism; is a external encapsulating structure organization
Child terms with annotated genes: eggshell chorion gene amplification (23); dorsal appendage formation (54); chorion micropyle formation (4)
Aspect: biological process
Evidence codes: IC inferred by curator; IDA direct assay; IEP expression pattern; IGC genomic context; IMP mutant phenotype; ISS sequence or structural similarity; TAS traceable author statement

Genes annotated directly (14):
- Cp36 (Chorion protein 36): involved in, IMP PMID:27752139; IDA PMID:39684212
- CG33223 (uncharacterized protein): involved in, IMP PMID:39684212
- Muc4B (Mucin 4B): involved in, IEP PMID:21637834; IGC PMID:21637834
- polybromo (polybromo): involved in, IMP PMID:18573871
- CG13113 (uncharacterized protein): involved in, IEP PMID:21637834; IGC PMID:21637834
- Femcoat (femcoat): involved in, IMP PMID:11744369
- dec (defective chorion): involved in, TAS PMID:10985863; IMP PMID:3378704
- CG15571 (uncharacterized protein): involved in, IEP PMID:21637834; IGC PMID:21637834
- CG31661 (uncharacterized protein): involved in, IEP PMID:21637834; IGC PMID:21637834
- Pxt (Peroxinectin-like): involved in, ISS
- CG31926 (uncharacterized protein): involved in, IEP PMID:21637834; IGC PMID:21637834
- Pxd (Peroxidase): involved in, IC PMID:15979004
- Shark (SH2 ankyrin repeat kinase): involved in, IMP PMID:14602681
- ndl (nudel): involved in, IMP PMID:8844153

Further genes annotated to more specific terms (75):
armi, asun, aub, br, bsk, bun, cact, Cad74A, Caf1-55, Cdc42, Cdc7, Cf2, chif, cic, cni, Cp16, Cul4, CycE, Dp, dpp, dup, E2f1, ed, Egfr, emc,
geminin, grk, gus, hd, hep, Jra, jvl, kat80, Khc, Klc, lama, mael, mask, Mcm6, mip120, mip130, mip40, mir-318, mir-7, mirr, Myb, N, okr, Orc2, Pax,
PCNA, pic, puc, Rac1, Rac2, Raf, RanBPM, rasp, Rbf, RecQ4, rl, S, shi, sktl, slmb, slpr, spn-D, spn-E, spoon, squ, Sumo, Syp, ttk, vas, zuc
